Organism: Mus musculus
Source: miEAA, miRWalk GO mature

microRNAs (3):
mmu-miR-124-3p, mmu-miR-541-5p, mmu-miR-34b-5p

microRNA set: GO0031465 cul4b ring ubiquitin ligase complex
